# regulation of chemokine (C-X-C motif) ligand 2 production

Organism: Bos taurus
Source: Gene Ontology annotations
Aspect: biological process
Evidence codes: IEA electronic annotation; ISS sequence or structural similarity

Any process that modulates the frequency, rate or extent of chemokine (C-X-C motif) ligand 2 production.

Genes annotated directly (1):
- F2RL1 (F2R like trypsin receptor 1): involved in, IEA; ISS

Further genes annotated to more specific terms (4):
KLF4 CD74 TIRAP TGFB1

Identifier: GO:2000341
Synonyms: regulation of CXCL2 production; regulation of MIP-2 production; regulation of MIP2 production; regulation of SCYB2 production
Parent terms: is a regulation of chemokine production
Regulates: regulates chemokine (C-X-C motif) ligand 2 production
Child terms with annotated genes: negative regulation of chemokine (C-X-C motif) ligand 2 production (1); positive regulation of chemokine (C-X-C motif) ligand 2 production (3)
